GO term: positive regulation of behavioral fear response
Species: Rattus norvegicus
Database: Gene Ontology annotations
Description: Any process that activates or increases the frequency, rate or extent of behavioral fear response.
Identifier: GO:2000987
Synonyms: positive regulation of behavioural fear response
Parent terms: is a positive regulation of defense response; is a positive regulation of behavior; is a positive regulation of fear response; is a regulation of behavioral fear response
Regulates: positively regulates behavioral fear response
Aspect: biological process
Evidence codes: IBA biological aspect of ancestor; IDA direct assay; IEA electronic annotation; IMP mutant phenotype; ISO sequence orthology; ISS sequence or structural similarity

Genes annotated directly (11):
- Cck (cholecystokinin): involved in, IDA PMID:12373548
- Cckbr (cholecystokinin B receptor): involved in, IMP PMID:12373548
- Crh (corticotropin releasing hormone): involved in, IDA PMID:10366634
- Drd2 (dopamine receptor D2): involved in, IEA; ISO
- Gja1 (gap junction protein, alpha 1): involved in, IMP PMID:22665389
- Grp (gastrin releasing peptide): involved in, ISS; IBA; ISO
- Grpr (gastrin releasing peptide receptor): involved in, ISS; IEA; ISO
- Mef2c (myocyte enhancer factor 2C): involved in, ISS; ISO
- Npas2 (neuronal PAS domain protein 2): involved in, ISO
- Penk (proenkephalin): involved in, IMP PMID:23368426
- Ucn (urocortin): involved in, IDA PMID:10366634
